Kinase: RIPK3 (receptor interacting serine/threonine kinase 3)
Species: Homo sapiens
Database: KEA3, mentha library
Content: binding partners from mentha

Interacting proteins (108):
ACTG1, ACTN4, AIF1L, AIFM1, AMY1C, ATAD3A, BASP1, BIRC2, BIRC3, C1QBP, CAD, CALM3, CAPZA1, CAPZB, CASP8, CCT2, CCT5, CCT7, CDC37, CLTC, CORO1C, CTNND1, DAPK1, DAXX, DBN1,
DDX3X, DDX5, DNAJA1, EEF1A2, EEF1D, EPHA4, EPRS1, FADD, FKBP4, FKBP5, FLNA, GNAI3, GNB1, GNB2, GNB4, GNG12, HADHA, HNRNPA1, HNRNPH1, HSP90AA1, HSP90AB1, HSPA1A, HSPA1L, HSPA5, HSPA8,
HSPA9, INPP5K, IQGAP1, LIMA1, MLKL, MPRIP, MYH10, MYL12A, MYL6, MYL6B, MYO18A, MYO1B, MYO1C, MYO1D, MYO6, NONO, PGAM5, PPP1CB, PPP1CC, PPP1R12A, PPP1R9B, PRDX1, PRKDC, PTPRK, PYGL,
RAI14, RFX6, RIPK1, RIPK3, RPL23, RPS27, RUVBL1, RUVBL2, SCIN, SKIC8, SLC25A3, SLC25A5, SPECC1L, SPTAN1, SPTBN1, SRPK2, STIP1, TICAM1, TIMM50, TNFRSF1A, TPM1, TPM3, TRAF2, TUBA3D, TUBB,
TUBB2B, TUBB4A, UBB, VIM, XIAP, YWHAE, ZBP1, ZG16B
